regulation of translation at presynapse, modulating synaptic transmission
Canis lupus familiaris, Gene Ontology annotations

Any process that modulates synaptic transmission by regulating translation occurring at the presynapse.

Identifier: GO:0099577
Parent terms: is a presynaptic modulation of chemical synaptic transmission; is a regulation of translation at synapse, modulating synaptic transmission; is a regulation of translation at presynapse
Aspect: biological process
Evidence codes: IEA electronic annotation

Genes annotated directly (3):
- FXR1 (FMR1 autosomal homolog 1): involved in, IEA
- FXR2 (FMR1 autosomal homolog 2): involved in, IEA
- FMR1 (Fragile X messenger ribonucleoprotein 1): involved in, IEA
